Organism: Mus musculus
Source: DoRothEA, low-confidence levels D and E
Confidence scale: A (highest, curated) to E (lowest, predicted from motifs or co-expression)

Confidence E, positive mode of regulation (220):
2510002D24Rik, 4933405L10Rik, 4933427D14Rik, Aamdc, Acbd4, Add1, Aip, Akt3, Alkbh1, Ampd3, Amz2, Anapc16, Anks3, Apbb1, Arhgap10, Arhgef17, Arhgef25, Arl3, Arl6ip4, Bivm, Brd3os, Cacnb1, Caml, Cbx7, Ccnb1ip1,
Cdadc1, Cdipt, Cdk9, Cdkn1b, Cep68, Cers5, Cfap36, Cln5, Clpb, Commd6, Copg1, Cramp1, Crtap, Crtc3, Cry2, Cryzl1, Csnk1e, Ctsb, Ctsf, Czib, Dcp1b, Dhcr7, Dipk1b, Dnajc18, Dph7,
Dtx3, Efemp2, Efhd1, Eid2b, Eif3f, Eif3g, Eif3h, Eif3l, Eif4enif1, Emd, Enkd1, Eno2, Epc1, Ercc5, Evc2, Ezh1, Fbxo31, Fbxw4, Fcgr2b, Fcgr3, Fkbp8, Flt3l, Fmc1, Fxyd1, Gon4l,
Gprasp1, Grik5, Gtf2ird2, H2aj, H2az2, Habp4, Hand2, Helq, Hid1, Hrc, Il11ra1, Il11ra2, Ilkap, Ing1, Inpp5a, Iscu, Kank2, Kat8, Klhdc1, Lama5, Lamb2, Lgi4, Lims2, Lrch1, Lrch2,
Maf1, Magi2, Maml1, Map3k3, Map7d3, Mast2, Mecp2, Mill1, Mill2, Mob2, Mrps21, Mutyh, Naca, Nacad, Negr1, Nek9, Nenf, Nfatc4, Ngdn, Npr2, Nr2f2, Nt5c3b, Numbl, P4hb, Parl,
Parp6, Pcbp4, Pcnp, Pde1a, Pfdn5, Phf1, Phf2, Piwil4, Pkd2, Plcg1, Pou6f1, Ppif, Ppp1r3f, Prkra, Prpf3, Prrt1, Rab11fip3, Radil, Rbm47, Rgs11, Rnf180, Rnf5, Rpl14, Rpl19, Rpl22,
Rpl29, Rpl37, Rpl4, Rps25, Rps27rt, Rragb, Rras, Sarnp, Scamp2, Scmh1, Sgf29, Slc25a38, Snrpn, Sobp, Sorbs3, Spata6, Spry2, Ssbp2, St6galnac6, Stmn4, Taf3, Tars3, Tcea2, Tceal1, Terf2ip,
Thap7, Thoc1, Thyn1, Timm9, Tmem240, Tmem50b, Tmem8b, Tmod2, Tnfsf12, Tns2, Tomm7, Trpc1, Trpv4, Tsc22d1, Tspyl2, Ttf1, Tubg2, Tulp3, Uimc1, Usp13, Uvrag, Vamp2, Vdac1, Vps72, Wnt6,
Xpa, Zbtb4, Zc3h10, Zcwpw1, Zfand1, Zfp2, Zfp251, Zfp28, Zfp358, Zfp438, Zfp637, Zfp647, Zfp7, Zfp763, Zfp9, Zkscan14, Zkscan17, Zrsr2-ps1, Zscan18, Zscan21

Transcription factor: Zfp946 (zinc finger protein 946)
